microRNA set: GO0002009 morphogenesis of an epithelium
Species: Mus musculus
Database: miEAA, miRWalk GO mature

microRNAs (10):
- mmu-miR-541-5p
- mmu-miR-297a-5p
- mmu-miR-223-3p
- mmu-miR-758-3p
- mmu-let-7b-5p
- mmu-miR-149-5p
- mmu-miR-181a-5p
- mmu-miR-340-5p
- mmu-miR-31-5p
- mmu-miR-425-5p
